# LADD syndrome

Organism: Homo sapiens
Source: Rat Genome Database disease ontology annotations
Evidence codes: EXP inferred from experiment; IAGP association of genotype and phenotype

A syndrome that is characterized by defects in the tear-producing lacrimal system, ear problems, dental abnormalities, and deformities of the fingers.

Genes annotated directly (3):
- FGF10 (fibroblast growth factor 10): IAGP from ClinVar PMID:17213838; IAGP from ClinVar PMID:25741868
- FGFR2 (fibroblast growth factor receptor 2): EXP from CTD; IAGP from ClinVar; IAGP from ClinVar PMID:10067911; 4 more
- FGFR3 (fibroblast growth factor receptor 3): IAGP from ClinVar PMID:10; IAGP from ClinVar PMID:10053006; IAGP from ClinVar PMID:10607835; 4 more

Identifier: DOID:0081370
Synonyms: lacrimo-auriculo-dento-digital (LADD) syndrome; lacrimoauriculodentodigital syndrome; LADD; Levy-Hollister syndrome
Parent terms: is a syndactyly; is a lacrimal apparatus disease; is a syndrome; is a Hearing Loss; is a Multiple Abnormalities; is a Tooth Abnormalities
Child terms with annotated genes: lacrimoauriculodentodigital syndrome 1 (3); lacrimoauriculodentodigital syndrome 2 (1); lacrimoauriculodentodigital syndrome 3 (1)
